# hsa-miR-93

Organism: Homo sapiens
Source: Harmonizome dataset TargetScan Predicted Nonconserved microRNA Targets
Set type: microRNA
Association: target gene-microRNA associations predicted using nonconserved miRNA seed sequences
Measurement: association by computational motif search

microRNA 93. microRNAs (miRNAs) are short (20-24 nt) non-coding RNAs that are involved in post-transcriptional regulation of gene expression in multicellular organisms by affecting both the stability and translation of mRNAs. miRNAs are transcribed by RNA polymerase II as part of capped and polyadenylated primary transcripts (pri-miRNAs) that can be either protein-coding or non-coding. The primary transcript is cleaved by the Drosha ribonuclease III enzyme to produce an approximately 70-nt stem-loop precursor miRNA (pre-miRNA), which is further cleaved by the cytoplasmic Dicer ribonuclease to generate the mature miRNA and antisense miRNA star (miRNA*) products. The mature miRNA is incorporated into a RNA-induced silencing complex (RISC), which recognizes target mRNAs through imperfect base pairing with the miRNA and most commonly results in translational inhibition or destabilization of the target mRNA. The RefSeq represents the predicted microRNA stem-loop. [provided by RefSeq, Sep 2009] (NCBI Entrez Gene Database, 407050)

Genes (342):
KAZN NR2E3 ITSN2 DUSP18 STARD8 WWP2 CERCAM C2CD4A TGM2 TRDN LMOD3 ATP12A CNRIP1 AUNIP GINS4 TM2D2 GLO1 BTN3A1 RBM34 VPS53 MRPL24 CHP2 GBP3 GPATCH2 ZIM3
MMP3 MCHR2 MAP10 AP4S1 FGL2 FIGNL1 RPL17-C18orf32 CNTNAP3 CNTNAP3B OLIG1 AGFG1 KLHL2 TRIM55 AGTPBP1 GABRA1 SUSD1 ZSCAN26 SPACA4 LIN7B C18orf32 MMAA SGMS1 RNASEL SDC2 NIPA1
SLC12A3 PPP2R1B RNF11 XIRP2 CYP2U1 REEP5 PNPO ERAP1 ABT1 SLC2A2 C9orf72 FKBP5 CXCL6 RCCD1 GCA VCPKMT NMUR2 MUC17 SFR1 TMEM138 PNPLA4 ADAMTSL5 FAM53A MRPL43 FNBP1L
DLEC1 NXF1 SERF1A MTPAP LTV1 PTH BBIP1 ZNF74 COX8C PSG3 BCL2L15 LSM5 PEX16 MIOS DPYD CLEC4D PKHD1 COMMD6 SLC11A1 SERF1B CEP70 DPY19L3 SZT2 MSTO1 TMEM192
CNTN3 SYT10 SENP1 NPHP3 MED17 TBC1D8B CAAP1 VSX1 KCNH8 CLEC12B PDE1B GNPDA2 MRGPRX3 ADAT2 KLK7 ABCA10 VWA8 CTSS ABCG2 AGGF1 FBXO31 PXDN RNH1 CAMK2N1 SCLT1
C1orf52 C8orf34 GALNT3 STOM NR2C2AP PCDH15 IFIT5 SYT16 ALG6 CASP8 EPHA5 HIP1R TMEM154 GNPTAB FBXL22 MYO5C LONP2 PATE2 GGCX SDHAF2 EDA2R ZKSCAN4 CLXN ARHGAP5 ARSL
IHO1 CTAGE9 CTAGE6 ESR1 CTAGE4 RPGR ENSA CTSK RPS6KA5 FIBIN ANTXR1 RD3 UFD1 NLRP3 GNB4 GPCPD1 TRAF4 PIGM KRT23 PCDHA10 PCDHA2 PCDHA11 NFE2L1 LRRC10 PCDHA3
PCDHA1 PCDHA12 PDZD11 PCDHA9 SPATA31D4 SPATA31D3 PCDHA8 PCDHA5 PCDHA4 PCDHA7 PCDHA6 F2RL3 PCDHA13 CMTR2 NOSTRIN NAPEPLD PCDHAC2 PCDHAC1 MPZL2 TEX56P C21orf58 DORIP1 OLFM3 BCL10 PAF1
KMT5B APRG1 AGA HTR5A NPL C3orf52 UTS2B TNFRSF10B SCARA5 SHTN1 CPNE1 SRGAP2 UBE2B EIF2S1 PELO KRT76 BRWD1 PF4V1 BDH1 ANGEL2 FBXO40 PON2 CCDC137 MLC1 PPP3CA
TRIM22 PUDP HRH4 FBXL5 DMP1 FBLN1 LAMTOR5 COA5 TCEAL7 BUD23 NSD2 CYP4V2 RSAD2 MYO19 LIAS GPR26 EIF5A2 ZNF239 CNOT4 FCMR SART1 UCP3 OR7D2 USP47 ZNF445
ZFP3 MAGI3 LINC01565 SLC35F5 PRRG4 ARL13B MAN1C1 SEMA4D USP9X MSR1 HESX1 SUGP2 NFATC2IP SOD2 STBD1 C16orf89 SCRN3 MMP23B AHCTF1 STK33 PLEKHG7 ABRA MYO10 SPECC1 DNM1L
PTGER3 AGTR2 ZNF12 SLTM PAG1 HNF4G DNAH12 SMAD1 EEPD1 LRRC45 ZBTB38 MOG H2AJ ZNF671 C6orf141 TSEN2 TMEM220 GOLM1 DHRS12 CYBRD1 IPO8 FAM110C PRDM6 KIAA0319 MVK
ESS2 ADHFE1 P2RY6 PDLIM4 SPIDR S1PR2 RASSF6 HARS1 ANKRD28 CLSTN1 ATP2B1 PTGER4 APOBEC4 OR2W5 SCN2B CHRFAM7A C3orf38 INPP5F RBM12B THEM4 RFXAP C11orf58 PDGFD CCP110 CHRNA7
GMEB1 TAX1BP1 ODAPH APBB2 STXBP5 RNASEH2B DCUN1D5 CSDE1 STRBP PKMYT1 ZNF566 TMEM267 NFATC4 ASB9 METTL14 PLIN1 ITPRID2

Link: http://www.targetscan.org/cgi-bin/targetscan/vert_70/targetscan.cgi?mirg=hsa-miR-93
